# neurofilament bundle assembly

Organism: Homo sapiens
Source: Gene Ontology annotations
Aspect: biological process
Evidence codes: IBA biological aspect of ancestor; IDA direct assay; IEA electronic annotation; IMP mutant phenotype; TAS traceable author statement

The assembly of neurofilaments into bundles, in which the filaments are longitudinally oriented, with numerous crossbridges between them. Neurofilament bundles may be cross-linked to each other, to membrane-bounded organelles or other cytoskeletal structures such as microtubules.

Genes annotated directly (3):
- NEFH (neurofilament heavy chain): involved in, IMP (occurs in spinal cord motor neuron; occurs in axon) PMID:7536898
- NEFL (neurofilament light chain): involved in, IDA PMID:12432080; IMP PMID:15857389; IBA; IEA
- NEFM (neurofilament medium chain): involved in, TAS (occurs in axon) PMID:17498690; IBA

Identifier: GO:0033693
Synonyms: NF bundle assembly
Parent terms: is a intermediate filament bundle assembly
